Disease: Degeneration of anterior horn cells
Species: Homo sapiens
Database: DisGeNET, all sources
UMLS: C1843505
Class: Finding

Score 0.1 to 0.3 (15):
- ASAH1 (N-acylsphingosine amidohydrolase 1)
- DCTN1 (dynactin subunit 1)
- IGHMBP2 (immunoglobulin mu DNA binding protein 2)
- ATXN3 (ataxin 3)
- NEFH (neurofilament heavy chain)
- PRPH (peripherin)
- SMN1 (survival of motor neuron 1, telomeric)
- SMN2 (survival of motor neuron 2, centromeric)
- SOD1 (superoxide dismutase 1)
- UBA1 (ubiquitin like modifier activating enzyme 1)
- VRK1 (VRK serine/threonine kinase 1)
- TFG (trafficking from ER to golgi regulator)
- SETX (senataxin)
- CEP126 (centrosomal protein 126)
- CPLANE1 (ciliogenesis and planar polarity effector complex subunit 1)
